Structure: hyp7
Species: Caenorhabditis elegans
Database: WormBase anatomy annotations
Description: Postembryonic large hypodermal syncytium
Identifier: WBbt:0004264
Parent terms: is a hyp7 precursor cell

Genes expressed here (2):
- pop-1 (Protein pop-1): WBPaper00004579
- elt-1 (GATA-type domain-containing protein;Transcription factor elt-1): WBPaper00053295
